microRNA set: EIF3G
Species: Homo sapiens
Database: miEAA, NPInter precursor

microRNAs (3):
- hsa-mir-29c
- hsa-mir-122
- hsa-mir-203a
